Organism: Homo sapiens
Source: Probes & Drugs

Targets (8):
- HSD17B10 (hydroxysteroid 17-beta dehydrogenase 10): biochemical pActivity 4.45
- KDM4E (lysine demethylase 4E): biochemical pActivity 4.55
- TSHR (thyroid stimulating hormone receptor): biochemical pActivity 4.7
- ALDH1A1 (aldehyde dehydrogenase 1 family member A1): biochemical pActivity 4.6
- NPC1 (NPC intracellular cholesterol transporter 1): biochemical pActivity 5.55
- RAB9A (RAB9A, member RAS oncogene family): biochemical pActivity 5.5
- HPGD (15-hydroxyprostaglandin dehydrogenase): biochemical pActivity 4.6
- IMPA1 (inositol monophosphatase 1): biochemical pActivity 4.55

Compound: WAY-311735
